joint swelling
Mus musculus (genes given as human orthologs), Harmonizome dataset MPO Gene-Phenotype Associations

Link: http://www.informatics.jax.org/searches/Phat.cgi?id=MP:0002936
Set type: phenotype
Association: gene-phenotype associations from phenotyping studies of knockout mice
Measurement: association by various assays depending on phenotype

Genes (7):
IL6ST PRG4 ZAP70 MMP9 FAS IDS PLAT
